negative regulation of Wnt signaling pathway
Sus scrofa, Gene Ontology annotations

Any process that stops, prevents, or reduces the frequency, rate or extent of the Wnt signaling pathway.

Identifier: GO:0030178
Synonyms: down regulation of frizzled signaling pathway; down regulation of Wnt receptor signaling pathway; down-regulation of frizzled signaling pathway; down-regulation of Wnt receptor signaling pathway; downregulation of frizzled signaling pathway; downregulation of Wnt receptor signaling pathway
Parent terms: is a negative regulation of signal transduction; is a regulation of Wnt signaling pathway
Regulates: negatively regulates Wnt signaling pathway
Child terms with annotated genes: negative regulation of Wnt signaling pathway involved in heart development (1); Wnt receptor catabolic process (3); negative regulation of canonical Wnt signaling pathway (84); negative regulation of non-canonical Wnt signaling pathway (3)
Aspect: biological process
Evidence codes: IBA biological aspect of ancestor; IEA electronic annotation; ISS sequence or structural similarity

Genes annotated directly (3):
- NXN (nucleoredoxin): involved in, IBA; IEA
- RACK1 (receptor for activated C kinase 1): involved in, ISS
- GRB10 (growth factor receptor bound protein 10): involved in, ISS; IBA; IEA

Genes annotated directly: involved in, IEA (27):
- NFATC4 (nuclear factor of activated T cells 4)
- RNF43 (ring finger protein 43)
- TLE1 (TLE family member 1, transcriptional corepressor)
- CHD8 (chromodomain helicase DNA binding protein 8)
- SFRP2 (secreted frizzled related protein 2)
- FRZB (frizzled related protein)
- APCDD1L (APC down-regulated 1 like)
- APC (APC regulator of WNT signaling pathway)
- DACT1 (dishevelled binding antagonist of beta catenin 1)
- APC2 (APC regulator of WNT signaling pathway 2)
- SOSTDC1 (sclerostin domain containing 1)
- AXIN2 (axin 2)
- DKK1 (dickkopf WNT signaling pathway inhibitor 1)
- NLK (nemo like kinase)
- DACT3 (dishevelled binding antagonist of beta catenin 3)
- SOX17 (SRY-box transcription factor 17)
- DKK2 (dickkopf WNT signaling pathway inhibitor 2)
- NOTUM (notum, palmitoleoyl-protein carboxylesterase)
- SFRP1 (secreted frizzled related protein 1)
- DKK4 (dickkopf WNT signaling pathway inhibitor 4)
- WWOX (WW domain containing oxidoreductase)
- ZNRF3 (zinc and ring finger 3)
- DKK3 (dickkopf WNT signaling pathway inhibitor 3)
- SOX30 (SRY-box transcription factor 30)
- AXIN1 (axin 1)
- LZTS2 (leucine zipper tumor suppressor 2)
- HIC1 (HIC ZBTB transcriptional repressor 1)

Genes annotated directly: involved in, IEA; IBA (4):
- APCDD1 (APC down-regulated 1)
- NKD1 (NKD inhibitor of WNT signaling pathway 1)
- NKD2 (NKD inhibitor of WNT signaling pathway 2)
- TRABD2B (TraB domain containing 2B)

Genes annotated directly: involved in, IBA (4):
C14H12orf43, CTNNBIP1, SHISA2, SOST

Further genes annotated to more specific terms (64):
ALPK2, AMER1, AMER2, AMFR, APOE, BMP2, CCDC88C, CDON, CTNNB1, CYLD, DAB2, DAB2IP, DKKL1, DRAXIN, EGR1, EMD, FERMT1, FRMD8, FZD6, GLI3, GREM1, GSK3A, INVS, JADE1, KREMEN1,
LATS1, LATS2, LIMD1, LOC102166225, LRP4, MAD2L2, MCC, MDK, MESP1, NPHP3, OTUD5, PPP2CA, PRICKLE1, PTPRO, PTPRU, RNF215, SDHAF2, SFRP4, SFRP5, SNAI2, SOX10, SOX9, STK11, STK3, STK4,
TCF7L2, TLE2, TLE3, TLE4, TLE5, TLE7, TMEM131L, TMEM170B, TMEM278, TMEM88, TPBG, WNT11, WNT5A, WWTR1
